Organism: Rattus norvegicus
Source: Alliance of Genome Resources disease annotations
Evidence codes: IEA electronic annotation

Associated genes (1):
- Cplx1 (complexin 1): implicated via orthology, IEA based on CPLX1 (Hsa)

Disease: developmental and epileptic encephalopathy 63
A developmental and epileptic encephalopathy characterized by onset in the first months to years of life of refractory infantile spasms and myoclonic seizures and evere to profound developmental delay that has material basis in homozygous or compound heterozygous mutation in the CPLX1 gene on chromosome 4p16.
Identifier: DOID:0080426
Synonyms: CPLX1-RELATED CONDITION; DEE63; early infantile epileptic encephalopathy 63; EIEE63
Parent terms: is a early infantile epileptic encephalopathy; is a autosomal recessive disease; is a developmental and epileptic encephalopathy
